Organism: Homo sapiens
Source: DSigDB
Evidence: approved drug, PubChem bioassay activity

Targets (9):
- CYP1A2 (cytochrome P450 family 1 subfamily A member 2)
- CYP2B6 (cytochrome P450 family 2 subfamily B member 6): Ki 0.5 uM
- CYP2C19 (cytochrome P450 family 2 subfamily C member 19)
- CYP2C9 (cytochrome P450 family 2 subfamily C member 9)
- CYP2D6 (cytochrome P450 family 2 subfamily D member 6 (gene/pseudogene))
- CYP3A4 (cytochrome P450 family 3 subfamily A member 4)
- CYP3A5 (cytochrome P450 family 3 subfamily A member 5)
- P2RY12 (purinergic receptor P2Y12)
- SLC6A4 (solute carrier family 6 member 4): IC50 0.562 uM

Compound: clopidogrel
